# ZNF836 (zinc finger protein 836)

Organism: Homo sapiens
Source: ChEA3 tissue library, retina
Content: genes co-expressed with the factor in samples of this tissue

Co-expressed genes (300):
ZNF616, ZNF320, CBFA2T2, ZNF235, DEPDC5, RALGAPA2, ZNF343, ZC3H12B, EIF4ENIF1, ZNF227, RPRD1B, ZNF587, RALGAPB, ZNF264, ZNF701, CTD-2245F17.3, CTD-2331H12.5, ADNP, ZNF776, SYNRG, MTMR8, PHF8, TTC28, ZNF230, ZNF816,
ZNF586, ZNF350, ZNF615, ZNF613, ZNF137P, ZNF28, TAF1, ZNF570, NCOA6, ZNF468, ZNF790, RP1-127B20.4, WDR59, CASK, ZNF160, ZNF224, ELMO2, TAB3, CARD8, ZNF507, BRWD3, ZNF765, ZNF549, ZNF8, ZNF134,
ZNF329, ZNF841, ZNF845, ZNF614, LRRC37B, ZNF182, MTMR3, APOOL, AP000347.2, CASC3, ZNF624, ZNF417, ZNF558, CTD-2331H12.8, PANK2, ZNF649, CLCN5, ZNF551, C21orf91, MED12, ZNF211, GOSR1, ZNF225, GRK3, SLC5A4,
PRR14L, RPL23AP2, PHF12, ZNF112, MRTFB, LRRC28, NFAT5, ZNF814, TTI1, ZNF155, ZNF473, ZSWIM7, KIZ, ZNF461, PATL1, TMEM170A, ZNF83, SRRD, RGL4, MACROD2, ZNF813, PTPN3, PIK3C3, RAB3D, DYRK1A,
ZNF568, ZNF737, PHF21A, KDM6A, ZNF304, CPSF1P1, PRDM2, ZNF763, NEXMIF, RESF1, ARMCX5, ZNF587B, NF1, ZNF234, CHD6, ZNF266, EPN2, BCAS3, CT45A3, ZNF337, ZNF334, HPS4, KCTD1, RBM39, PTPRA,
NCOA3, SON, TAF4, RP11-22B10.3, YES1P1, NPIPB4, NEURL3, ZNF181, RAB19, GATAD2B, ZNF136, LAMP3, ZNF528, MON1B, NUGGC, SLCO4A1, ZNF133, ZNF93, AC013467.1, LRRC37BP1, DHX35, SRGAP1, CTC-512J12.7, KANSL1, ERBB3,
GDF15, RP11-255H23.2, SPAG9, ZFP14, VAPB, C20orf173, ZNF154, CTD-2372A4.1, PM20D1, HDAC6, ZNF641, ZNF254, KDM4A, TIMD4, AC002075.3, ERVK3-1, OR1N2, ZNF253, SLC37A3, RP1-169P22.2, CMIP, PRSS22, SCAND2P, ZNF274, UFD1,
ZNF226, PIAS2, ZNF529, OGT, EXD2, PHACTR4, TRIML2, OR1N1, ATP7A, ZNF606, THOC2, DOCK11, FAM217B, ZNF555, GDPD1, CDCP1, SSH2, IL6, FOXJ3, SF3A1, ITCH, TM2D3, DZANK1, ATF7, HEMK2,
CDC42P1, LLNLF-187D8.1, CATSPERZ, MTA3, RPGR, ZNF426, ZNF808, YLPM1, ZKSCAN8, TFCP2, NELFCD, TM4SF19, GCNT1P1, RP11-191L9.5, ZNF433, ZNF599, WSCD1, LINC02210, ZNF69, NCBP3, ZNF317, ATRN, USP25, RP11-206L10.2, DNAAF9,
HOXD8, CECR2, RNF11P2, ANKHD1, PABPC1L, ZNF81, RAB2B, ZBTB33, ASXL1, ZNF260, EREG, FGD6, TTC3, RNF111, ZNF222, TBC1D20, ZFP90, NCOR1, ZNF347, TTC21A, ZNF772, PRPSAP1, ZNF285, PAX8, RFPL2,
ZNF132, ZNF43, RAB11FIP1P1, AVL9, TFAP2C, ZNF778, C22orf39, DRICH1, SFI1, ZNF749, MOCOS, SLC9A2, ZNF419, WT1, CTD-2553L13.7, TULP2, SLCO2B1, RPL5P7, ZFP30, ARMCX4, ZCCHC2, ZNF609, ZNF844, PISD, FITM2,
PAX2, ZNF546, BAZ2A, RP11-231N9.1, ZNF45, APOL5, ASCC1, PPP4R1L, TSPAN18, CEP95, VMA12, MTATP6P27, TSPYL3, RP11-643A5.1, GRIPAP1, MKRN1, DPY19L3, SETD5, AC009120.3, ZNF792, ZNF443, N4BP1, MARK3P3, HAVCR1, MKLN1
